# GABPB2 (GA binding protein transcription factor subunit beta 2)

Organism: Homo sapiens
Source: TransmiR v3, ChIP-seq

Level 1: binding at a predicted promoter (7):
hsa-mir-10396b, hsa-mir-12136, hsa-mir-10401, hsa-mir-6724-1, hsa-mir-6724-4, hsa-mir-3648-1, hsa-mir-6724-3

Level 2: binding at a promoter supported by high-throughput data (1):
hsa-mir-612
